Acquired Kyphoscoliosis
Homo sapiens, Harmonizome dataset DisGeNET Gene-Disease Associations

Link: https://www.disgenet.org/browser/0/1/0/C0600033
Set type: disease
Association: gene-disease associations curated from genetic association studies
Measurement: genetic association by data aggregation from genome-wide association and other genetic association studies

Genes (149):
ACP5 ACTA1 ACTB AGRN AIMP1 AIMP2 AKT1 ALDH18A1 ATAD1 ATP6V0A2 ATP6V1E1 ATRX B3GALT6 B4GALT7 BCOR BRAF CBS CCN6 CHAT CHST3 CLIC2 CLP1 COG1 COL12A1 COL13A1
COL2A1 COL5A1 CRLF1 CRPPA CTDP1 DLL3 DNA2 DNMT3A DSTYK EGR2 ELN ERCC1 ERCC2 ERCC6 EXTL3 FARS2 FBN1 FKBP10 FKBP14 FKRP FKTN FLNA FUT8 GAN GDAP1
GORAB GPC5 GUSB GZF1 H1-4 HACD1 HGSNAT HLA-B HOXA11 HOXC10 HOXD10 HOXD11 HRAS HSPG2 IKBKG ITGA7 JPH1 KCNA1 KRAS KY LAMA2 LMNA LRP5 MAP2K1 MAP3K20
MAPT MECP2 MEGF8 MESP2 MLXIPL MMP2 MPZ MRPS34 MYH3 MYH7 MYL2 MYO9A NAA10 NDUFS3 NONO NOTCH2 NRAS NSDHL NUP107 PAPSS2 PAX1 PEX7 PIEZO2 PLOD1 PMM2
PMP22 PNKP POLR3A POMT1 POSTN PPP1R15B PRX PTCH1 PTCH2 PTPN11 RAB18 RAB23 RAB3GAP1 RBM28 RECQL4 RPS6KA3 RYR1 SBF2 SELENON SEMA6A SETBP1 SLC10A7 SLC18A3 SLC1A2 SLC25A1
SLC26A2 SLC5A7 SMS SNAP25 SON SOX9 SPART STAC3 SUFU SURF1 SYT2 TCTN3 TELO2 TMEM165 TONSL TPM2 TPM3 TRPV4 TTI2 TUBB3 TUBB4A VAMP1 WDR45B ZMPSTE24
